Organism: Sus scrofa
Source: Gene Ontology annotations
Aspect: biological process
Evidence codes: IBA biological aspect of ancestor; IEA electronic annotation

Genes annotated directly (2):
- POLQ (DNA polymerase theta): involved in, IBA; IEA
- HMCES (5-hydroxymethylcytosine binding, ES cell specific): involved in, IBA; IEA

Genes annotated directly: involved in, IEA (5):
- HELQ (helicase, POLQ like)
- LIG3 (DNA ligase 3)
- PLK1 (polo like kinase 1)
- RHNO1 (RAD9-HUS1-RAD1 interacting nuclear orphan 1)
- TOPBP1 (DNA topoisomerase II binding protein 1)

GO term: double-strand break repair via alternative nonhomologous end joining
An instance of double-strand break repair via nonhomologous end joining that is independent of factors important for V(D)J recombination (as opposed to classical nonhomologous end joining). It often results in a deletion with microhomology (i.e. 5-25bp homology) at the repair junction. Among different subclasses of nonhomologous end joining (NHEJ), alternative NHEJ appears to play a significant role in the etiology of mutations that arise during cancer development and treatment.
Identifier: GO:0097681
Synonyms: double-strand break repair via microhomology-mediated end joining
Parent terms: is a double-strand break repair via nonhomologous end joining
